Golgi cisterna
Mus musculus, miEAA, miRPathDB GO Cellular component mature

microRNAs (13):
mmu-miR-126a-5p, mmu-miR-1968-5p, mmu-miR-291a-5p, mmu-miR-291b-5p, mmu-miR-3058-5p, mmu-miR-3074-1-3p, mmu-miR-328-3p, mmu-miR-331-3p, mmu-miR-335-5p, mmu-miR-409-3p, mmu-miR-486a-5p, mmu-miR-486b-5p, mmu-miR-673-3p
